Organism: Homo sapiens
Source: DISEASES (Jensen lab), knowledge channel; confidence from 1 to 5

Genes annotated directly (2):
- SLC12A3 (solute carrier family 12 member 3): confidence 5, MedlinePlus
- CLCNKB (chloride voltage-gated channel Kb): confidence 5, MedlinePlus

Term: Gitelman syndrome
A renal tubular transport disease that is has material basis in mutations in genes that produce proteins involved in the kidneys' reabsorption of salt (sodium chloride or NaCl) from urine back into the bloodstream, thus impairing the kidneys' ability to reabsorb salt, leading to the loss of excess salt in the urine (salt wasting).
Identifier: DOID:0050450
Synonyms: familial hypokalemia hypomagnesemia; Gitelman's syndrome; GTLMNS; potassium and magnesium depletion; primary renotubular, hypokalemia-hypomagnesemia with hypocalciuria; SLC12A3-related condition
Parent terms: is a autosomal recessive disease; is a syndrome; is a renal tubular transport disease
